Organism: Mus musculus
Source: Alliance of Genome Resources disease annotations
Evidence codes: IEA electronic annotation

Associated genes (1):
- Insr (insulin receptor): implicated via orthology, IEA based on INSR (Hsa)

Disease: familial hyperinsulinemic hypoglycemia 5
A hyperinsulinemic hypoglycemia characterized by autosomal dominant inheritance of postprandial hypoglycemia, fasting hyperinsulinemia, and an elevated serum insulin-to-C peptide ratio that has material basis in mutation in the INSR gene on chromosome 19p13.
Identifier: DOID:0070220
Synonyms: HHF5; hyperinsulinemic hypoglycemia due to INSR deficiency; hyperinsulinemic hypoglycemia due to insulin receptor deficiency; hyperinsulinism due to INSR deficiency
Parent terms: is a autosomal dominant disease; is a hyperinsulinemic hypoglycemia
